# pyruvate fermentation

Organism: Escherichia coli K-12
Source: Gene Ontology annotations
Aspect: biological process
Evidence codes: IEP expression pattern

The fermentation process resulting in the oxygen-independent conversion of pyruvate to reduced end products (e.g., lactate, ethanol, and acetate), accompanied by the concomitant oxidation of NADH to NAD.

Genes annotated directly (1):
- creC (sensory histidine kinase CreC): acts upstream of or within, IEP PMID:18375564

Identifier: GO:0019660
Parent terms: is a fermentation; is a pyruvate catabolic process
